GO term: delta(3,5)-delta(2,4)-dienoyl-CoA isomerase activity
Species: Mus musculus
Database: Gene Ontology annotations
Description: Catalysis of the reaction: a (3E,5Z)-dienoyl-CoA = a (2E,4E)-(5,6-saturated)-dienoyl-CoA.
Identifier: GO:0051750
Synonyms: delta(3,5),delta(2,4)-dienoyl-coenzyme A isomerase activity; delta3,5-delta2,4-dienoyl-CoA isomerase activity
Parent terms: is a intramolecular oxidoreductase activity, transposing C=C bonds
Aspect: molecular function
Evidence codes: IBA biological aspect of ancestor; IEA electronic annotation; ISO sequence orthology

Genes annotated directly (1):
- Ech1 (enoyl coenzyme A hydratase 1, peroxisomal): enables, IEA; IBA; ISO
